# DNA ligase activity

Organism: Xenopus laevis
Source: Gene Ontology annotations
Aspect: molecular function
Evidence codes: IEA electronic annotation

Catalysis of the formation of a phosphodiester bond between the 3'-hydroxyl group at the end of one DNA chain and the 5'-phosphate group at the end of another. This reaction requires an energy source such as ATP or NAD+.

Genes annotated directly (3):
- lig1.L (ligase I, DNA, ATP-dependent L homeolog): enables, IEA
- lig3.L (ligase III, DNA, ATP-dependent L homeolog): enables, IEA
- lig4.L (ligase IV, DNA, ATP-dependent L homeolog): enables, IEA

Identifier: GO:0003909
Parent terms: is a ligase activity, forming phosphoric ester bonds; is a catalytic activity, acting on DNA
Child terms with annotated genes: DNA ligase (ATP) activity (3)
